# semaphorin receptor activity

Organism: Macaca mulatta
Source: Gene Ontology annotations
Aspect: molecular function
Evidence codes: IBA biological aspect of ancestor; IEA electronic annotation

Combining with a semaphorin, and transmitting the signal from one side of the membrane to the other to initiate a change in cell activity.

Genes annotated directly (5):
- TREM2 (triggering receptor expressed on myeloid cells 2): contributes to, IEA | enables, IEA
- MET (MET proto-oncogene, receptor tyrosine kinase): enables, IEA
- PLXNB3 (plexin B3): enables, IEA
- PLXNA1 (plexin A1): enables, IBA; IEA | contributes to, IEA
- MST1R (macrophage stimulating 1 receptor): enables, IEA

Genes annotated directly: enables, IEA; IBA (5):
- PLXNA3 (plexin A3)
- NRP2 (neuropilin 2)
- PLXNC1 (plexin C1)
- PLXND1 (plexin D1)
- NRP1 (neuropilin 1)

Genes annotated directly: enables, IBA; IEA (4):
PLXNA2, PLXNA4, PLXNB1, PLXNB2

Identifier: GO:0017154
Parent terms: is a transmembrane signaling receptor activity
